SYNJ1 (Homo sapiens): relations recorded in curated interaction databases

SYNJ1 interacts with ACTC1 (BioGRID) [PMID 30890647]; ADAP1 (BioGRID) [PMID 35831314]; AHCY (IntAct) [PMID 28877994]; ALKBH2 (IntAct/BioGRID) [PMID 28514442, 33961781]; AMPH (IntAct/BioGRID/HPRD) [PMID 9341169, 10542231, 17762867]; ANKFY1 (BioGRID) [PMID 34079125]; AP1B1 (BioGRID) [PMID 33961781]; AP2A1 (BioGRID) [PMID 12057195]; AP2B1 (BioGRID) [PMID 33961781, 34079125]; AP2M1 (IntAct/BioGRID/HPRD) [PMID 12057195, 17762867, 26186194, 28514442, 33961781]; ATG9A (BioGRID) [PMID 34369648]; BCAR1 (IntAct) [PMID 28007913]; BICD1 (BioGRID) [PMID 28718761]; BICD2 (BioGRID) [PMID 28718761]; BIN1 (HPRD) [PMID 9341169, 17762867]; C10orf88 (BioGRID) [PMID 33961781]; CD2BP2 (IntAct) [PMID 15105431]; CDH1 (BioGRID) [PMID 25468996]; CDK5 (HPRD) [PMID 14704270]; CLTA (BioGRID) [PMID 12057195, 34079125]; CLTB (BioGRID) [PMID 34079125]; CLTC (BioGRID) [PMID 12057195]; CTNNB1 (BIND) [PMID 15304487]; CTTN (IntAct) [PMID 28877994]; DCAF15 (BioGRID) [PMID 31452512].
SYNJ1 interacts with DENND1A (HPRD) [PMID 17762867]; DENND4A (BIND) [PMID 14980218]; DYNC1I1 (BioGRID) [PMID 28718761]; DYNC1LI1 (BioGRID) [PMID 28718761]; DYNC1LI2 (BioGRID) [PMID 28718761]; E2F4 (BIND) [PMID 15525513, 15782160]; EPHB2 (HPRD) [PMID 15821731]; EPN1 (HPRD) [PMID 17762867]; EPS15 (HPRD) [PMID 9428629, 17762867]; ESR1 (BIND) [PMID 15304487, 15345050, 16009131]; EZR (BioGRID) [PMID 34079125]; FGFR1 (IntAct/BioGRID) [PMID 35384245]; FNBP4 (HPRD) [PMID 11292345]; FOXA1 (BIND) [PMID 16009131]; FOXRED1 (IntAct) [PMID 35914814]; GPM6A (BioGRID) [PMID 33961781]; GRB2 (IntAct/BioGRID/HPRD) [PMID 7982917, 11292345, 21706016, 28514442, 33961781]; GTSE1 (IntAct/BioGRID) [PMID 26496610]; H3-4 (BIND) [PMID 15680324]; H4C1 (BIND) [PMID 15345777]; H4C11 (BIND) [PMID 15345777]; H4C12 (BIND) [PMID 15345777]; H4C13 (BIND) [PMID 15345777]; H4C14 (BIND) [PMID 15345777]; H4C15 (BIND) [PMID 15345777].
SYNJ1 interacts with H4C16 (BIND) [PMID 15345777]; H4C2 (BIND) [PMID 15345777]; H4C3 (BIND) [PMID 15345777]; H4C4 (BIND) [PMID 15345777]; H4C5 (BIND) [PMID 15345777]; H4C6 (BIND) [PMID 15345777]; H4C8 (BIND) [PMID 15345777]; H4C9 (BIND) [PMID 15345777]; HDAC1 (BioGRID) [PMID 34709266]; HEATR6 (BIND) [PMID 16009131]; HOXA2 (IntAct) [PMID 35016035]; IMPDH2 (BioGRID) [PMID 34079125]; ITSN1 (IntAct/BioGRID/HPRD) [PMID 10373452, 18539136, 35914814]; KDM1A (BioGRID) [PMID 34709266]; KRAS (BioGRID) [PMID 34079125]; KRT8 (BioGRID) [PMID 34079125]; LAMTOR1 (BioGRID) [PMID 34079125]; LCK (BioGRID) [PMID 34079125]; LRRK2 (BioGRID) [PMID 27794539, 29054882]; MAGEA9 (BioGRID) [PMID 33961781]; MAGEA9B (BioGRID) [PMID 33961781]; MAPT (IntAct) [PMID 26402096, 35063084]; MED1 (BIND) [PMID 15989967]; MED11 (BIND) [PMID 15989967]; MED19 (BIND) [PMID 15989967].
SYNJ1 interacts with MED21 (BIND) [PMID 15989967]; MED25 (BIND) [PMID 15989967]; MFSD10 (HPRD) [PMID 10764144]; MKRN2 (BioGRID) [PMID 32460013]; MYO1E (IntAct) [PMID 17257598]; MYO6 (IntAct/BioGRID) [PMID 29467281]; NAA40 (BioGRID) [PMID 33916271]; NAPA (IntAct) [PMID 28877994]; NAPG (IntAct) [PMID 28877994]; NCK1 (IntAct) [PMID 16137687]; NECAP1 (HPRD) [PMID 17762867]; NECAP2 (HPRD) [PMID 17762867]; PACSIN1 (BioGRID/HPRD) [PMID 11082044]; PACSIN2 (BioGRID) [PMID 11082044]; PACSIN3 (BioGRID/HPRD) [PMID 11082044]; PADI4 (BIND) [PMID 15345777]; PAX6 (IntAct) [PMID 35914814]; PFN1 (BioGRID) [PMID 34079125]; PHF21A (BioGRID) [PMID 34709266]; PHGDH (IntAct) [PMID 28877994]; PLEKHA7 (IntAct) [PMID 28877994]; POLR2A (BIND) [PMID 15899964, 16009131]; PPP3CA (HPRD) [PMID 14704270]; PRNP (IntAct/BioGRID) [PMID 28671123, 36543142]; PRPH (BioGRID) [PMID 34079125].
SYNJ1 interacts with RASAL2 (IntAct) [PMID 35914814]; RBL2 (BIND) [PMID 15525513]; RBM47 (BioGRID) [PMID 33961781]; RCOR1 (BioGRID) [PMID 34709266]; REST (BioGRID) [PMID 27976729]; RPN1 (IntAct) [PMID 28877994]; RPRD1B (IntAct) [PMID 28877994]; RPSA (IntAct) [PMID 28877994]; RRBP1 (IntAct) [PMID 28877994]; RSPRY1 (IntAct) [PMID 28877994]; SAFB (IntAct) [PMID 28877994]; SDC4 (IntAct) [PMID 28877994]; SEC13 (IntAct) [PMID 28877994]; SEC23A (IntAct) [PMID 28877994]; SEC23B (IntAct) [PMID 28877994]; SEC24C (IntAct) [PMID 28877994]; SEH1L (IntAct) [PMID 28877994]; SEMA7A (IntAct) [PMID 28877994]; SEPHS1 (IntAct) [PMID 28877994]; SEPTIN2 (IntAct) [PMID 28877994]; SEPTIN7 (IntAct) [PMID 28877994]; SERPINH1 (IntAct) [PMID 28877994]; SET (IntAct) [PMID 28877994]; SETD1A (IntAct) [PMID 28877994]; SF1 (IntAct) [PMID 28877994].
SYNJ1 interacts with SFPQ (IntAct) [PMID 28877994]; SGF29 (IntAct) [PMID 28877994]; SGTA (IntAct) [PMID 28877994]; SH3D19 (IntAct) [PMID 35914814]; SH3GL1 (IntAct/BioGRID/HPRD) [PMID 9238017, 10542231, 28877994]; SH3GL2 (IntAct/BioGRID/HPRD) [PMID 9341169, 11292345, 29054882]; SH3GL3 (HPRD) [PMID 9238017]; SH3GLB1 (HPRD) [PMID 14704270]; SH3KBP1 (IntAct/BioGRID/HPRD) [PMID 12829691, 19531213, 28877994]; SH3YL1 (IntAct) [PMID 35914814]; SHKBP1 (IntAct) [PMID 28877994]; SIPA1L3 (IntAct) [PMID 28877994]; SLBP (IntAct) [PMID 28877994]; SMAP2 (BioGRID) [PMID 29395067]; SMN1 (IntAct) [PMID 28877994]; SMN2 (IntAct) [PMID 28877994]; SMTN (IntAct) [PMID 28877994]; SNAP91 (HPRD) [PMID 17762867]; SNRNP70 (IntAct) [PMID 28877994]; SNW1 (IntAct) [PMID 28877994]; SNX27 (BioGRID) [PMID 34315543]; SNX9 (IntAct/BioGRID) [PMID 16137687, 28514442, 28877994, 33961781]; SORBS1 (IntAct) [PMID 28877994, 35914814]; SORBS2 (IntAct/HPRD) [PMID 11292345, 28877994]; SORBS3 (BioGRID) [PMID 33961781].
SYNJ1 interacts with SP1 (BIND) [PMID 14980218]; SPINT1 (IntAct) [PMID 28877994]; SPTAN1 (IntAct) [PMID 28877994]; SPTBN1 (IntAct) [PMID 28877994]; SQSTM1 (IntAct/BioGRID) [PMID 28877994, 34079125]; SRC (IntAct) [PMID 28877994]; SRGAP3 (IntAct) [PMID 25819436]; SRRM2 (IntAct) [PMID 28877994]; SRRT (IntAct) [PMID 28877994]; SSR1 (IntAct) [PMID 28877994]; STOML2 (IntAct) [PMID 28877994]; STON2 (IntAct) [PMID 28877994]; STX6 (BioGRID) [PMID 34079125]; STX7 (BioGRID) [PMID 34079125]; TAF1 (BIND) [PMID 12808131, 15899964]; TGOLN2 (IntAct/BioGRID) [PMID 29568061]; TNK2 (IntAct) [PMID 16137687]; TOP3B (BioGRID) [PMID 35748872]; TP53 (BIND) [PMID 14980218]; TRIM67 (BioGRID) [PMID 36215168]; UNK (BioGRID) [PMID 29395067]; VASP (BioGRID) [PMID 34079125]; VCL (BioGRID) [PMID 34079125]; VIM (BioGRID) [PMID 34079125]; YWHAG (IntAct/BioGRID) [PMID 36931259].
SYNJ1 interacts with YWHAH (IntAct/BioGRID) [PMID 36931259]; ZRANB1 (BioGRID) [PMID 35944360].